Organism: Mus musculus
Source: TFLink, small-scale evidence

Targets (2):
- Hes1 (hes family bHLH transcription factor 1): inferred by curator [TRRUST]; PMID 18430783, 29087512
- Hey1 (hairy/enhancer-of-split related with YRPW motif 1): inferred by curator [TRRUST]; PMID 18430783, 29087512

Transcription factor: Zfp64 (zinc finger protein 64)
